Organism: Homo sapiens
Source: Harmonizome dataset HMDB Metabolites of Enzymes
Set type: metabolite
Association: protein-metabolite associations by manual literature curation
Measurement: association by literature curation

Genes (34):
APOC3, DGAT1, SLC27A1, PNLIPRP2, DGAT2, PLB1, PNLIPRP1, CETP, LIPE, MTTP, LIPC, CPT1B, PNPLA4, CPT2, MOGAT2, APOE, MOGAT3, CEL, MOGAT1, APOB, LIPF, P4HB, CES1, APOA4, APOA5,
LPL, CD36, APOA1, LIPG, CPT1A, LIPA, PNLIP, PNPLA3, MGLL

Gene list: TG(14:0/22:5(7Z,10Z,13Z,16Z,19Z)/20:5(5Z,8Z,11Z,14Z,17Z))
Link: http://www.hmdb.ca/metabolites/HMDB42897
